Transcription factor: Suz12 (SUZ12 polycomb repressive complex 2 subunit) (part 3 of 5)
Species: Mus musculus
Database: TFLink, small- and large-scale evidence

Targets, continued:
Ctrc, C1rb, Ppbp, Srebf2, Gtse1, Tatdn2, Slc17a3, Edn2, Ncoa1, Mdga2, Ccnh, Fam43b, Aifm3, Pou4f2, Lipe, Wfdc1, Fam163b, Vit, Efr3a, Atp9a, Zfp266, Nostrin, Cxcl10, Agpat1, Uros,
Postn, Dyrk2, Prss53, Gpsm3, Nubp2, Kctd14, Klf9, Shkbp1, Psg18, Wasl, Cdc73, Pcnx3, Tardbp, Pdzd2, Trim66, Kcnj14, Podn, Fbxl4, Cep89, Madd, Stmnd1, Rab3gap2, Prr33, Ceacam15, Hmgcll1,
Cklf, P2ry1, Ptpn2, Abt1, Slc17a5, Atp1a1, Ldhal6b, Swi5, Zfp738, Tuba1a, Smarcb1, Zfp932, Dnai4, Slc17a7, Mcph1, Lurap1l, Papolb, Emsy, Dmkn, Rara, Mtco2, Cobll1, Gm43552, Brinp2, Ucp3,
Mad2l2, Fahd2a, Prkaa1, Cideb, Foxc2, R3hdm4, Crabp2, Borcs7, Calhm1, Prf1, Cxcr4, Grb2, Swsap1, Gemin7, Cypt12, Ccdc141, Ktn1, Ankmy2, Smad7, Rabggtb, Gm4491, Tmem100, Oaz1, Grm3, Akr1a1,
Pramel51, F10, Nlrc3, Zfp326, Reep3, Dzip3, Gabrb1, Nsun3, Nipal1, Slc6a5, Stx11, Akap11, Nmbr, Mapk8ip2, Pi4ka, Itfg1, Hgf, Laptm5, Fbxw8, Nol4, Sumo2, Nacc2, Rpl27a, Chrna10, Abcc3,
Ado, Psmb4, Adck5, Plekha8, Gm15217, Tmem132b, Poglut2, Gosr2, Gm14401, Epor, Hcrtr2, Ptrh1, Polq, Stab2, Uchl3, Syt11, 4930442H23Rik, Zc3h13, Tmem126a, Rprd1b, Asb8, Zzef1, Lsm11, Pde4a, Ptbp3,
Fam187b, Fut9, C1galt1, Ism1, H2bc3, Tubb2a, Spmip8, Coa7, Guca1b, Gm28043, Pacs2, Hltf, Ints7, Rbsn, Lta, Aco2, Eef2, Dnttip2, Iffo2, Slc2a13, Smim45, Dusp16, Ap2a2, Nopchap1, Them5,
Rev1, Zer1, Odad4, Hc, Tgoln1, Coa3, Tymp, Gper1, Rela, Slc22a17, Idh2, Golph3l, Shh, Zfp810, Mab21l3, Lmf1, Rpl22, Ryk, Tmem9, Scarb2, Tcf24, Traj26, Ifngr1, Kcnt1, Ppp3cc,
Dock3, Stx12, Klf5, Ascc2, Hrk, Krtap10-29, Trim40, Epb41l1, Slitrk3, Ccl12, Htr2c, Ctnnd1, Cyp1a1, Tfap2c, Tmem119, Fam47c, Dnase1l1, Snapin, Adam11, Gm37988, Kcnip2, Smad2, Bptf, Smchd1, Twnk,
Vstm2b, Nrarp, Trim21, Msl3, Lama3, Fras1, Rpl23, Bcl2l1, Klf16, Gnat2, Timp2, Nop10, Selenbp1, Timm21, Relb, Rnf34, Fkbp1b, Wrap53, Top2b, Fam237b, Pym1, Rasl10a, Acvr2b, Cnnm3, Diras1,
Efcab3, Gm43738, Atg14, Adm2, Cep290, Flacc1, Snx5, Aatf, Iqcc, Steap2, Ifit2, Rhox9, Map3k14, Adamts16, 4932414N04Rik, Brf1, Hpgd, Ccdc28a, Nrgn, Igfbp7, Gm10964, AI987944, Ercc3, Zfp677, Hs3st4,
Cep57l1, Ssna1, Arhgap19, Rpl7l1, Krtap10-21, Wfs1, Sin3b, Gnl2, Nrxn3, Gm20441, Stk10, Btbd7, Trmu, Agap3, Bcorl1, Vps53, Rpl3, Ms4a4c, 4930556J24Rik, Pctp, A830031A19Rik, Pcbd2, Cfap221, Thpo, Stx5a,
Nbeal1, Slc5a7, Zfp212, Tnc, Tead3, Copz1, Pole4, Prkar2a, Zfp385c, Mtmr4, Lsr, Gm28372, Il20rb, 1700020A23Rik, Vars2, Gtpbp1, Fmo5, Timcc, Pcdhb7, Cdh24, Bdp1, Txlnb, Tmem53, Klhdc3, Mxd1,
Mlh3, Ttc3, Tle7, Aco1, Fkbp14, Sdad1, Garin1b, Pex3, Ndrg1, Degs1, Polr3b, Cryge, Clec14a, Ms4a10, Prrt2, Eef1b2, Gatc, Mllt1, Reln, Hus1b, Slc39a7, Six6, Lysmd3, Scube1, Etv4,
Kncn, Nherf1, Ifitm5, Rbl1, Rfx8, Adra1d, Txndc12, Or51i2, Dhcr7, Psmc2, Cct4, Disc1, Spef1, Rapgefl1, Pdap1, Pabpc2, Mtmr7, Gm26920, Ssh3, Fbf1, Ighmbp2, Atp5f1c, Edem3, Bche, Arih1,
Mphosph6, Rpp25l, Sf3a1, Riok1, Commd1, Them6, Acer2, Uba3, Irak1, Bco1, Syt3, Gm28038, Tmem182, Pgap3, Rorb, Zfp746, Ly6g5c, Mtnd2, Kctd5, Tmem200a, Cisd2, Ganc, Ttc21b, BC051019, Izumo1,
Stk16, Ift46, Lancl2, Dnaja3, Defb9, Csrp1, Znhit3, Ntn1, Fn1, Srgap3, Zfp60, Sec22c, Cpne6, Morc3, Ptprd, Lrsam1, Timp1, Akr1b7, Spag5, P4ha2, Caly, Col8a1, Lsp1, Nppb, Bmp7,
Wdr12, Prrg3, Thoc3, Cthrc1, Ptgis, Dlg3, Tm7sf3, Wnt16, Pla1a, Nxn, Fam20a, Rpsa, Ttc8, Fxyd3, Eif4enif1, Mybpc1, Nipsnap3a, Prdm4, Prr7, Krtap10-25, Mapk7, Cltc, Stk32b, Zmynd11, B3gat3,
Tssk4, Tmem214, Mapre2, Tmem139, Cfb, Cdkl2, Ccdc125, Shc2, Ptpdc1, Rps6, Slx4, Copb2, H3-3a, Acat1, Gmpr, Pcdha11, Hmgcr, Prps1, Rpp38, Pld6, Mtcl3, Prdm2, Mast1, A730049H05Rik, Als2cl,
5730507C01Rik, Ncbp2, Ccdc150, Fkbp4, Ddx41, Adgre5, Smyd2, Por, Fcrl6, Marchf1, Ephb4, Mtmr2, Rfxank, Zfp638, Psmb1, Card9, Ttll4, Bpnt2, Slc9d1, Spaca7, Gm20521, Vhl, Dis3l, Gins3, Cntnap4,
Rbm5, Cxxc5, Sirt4, Pi4k2b, Gng11, Fbxo22, Myo15a, Trip12, Zfhx4, Sftpc, Nol11, Tmem33, Ddx42, Klk12, Kif5c, Asz1, Trim30a, Alx3, Rab14, Shd, Asf1b, Psma2, Fdft1, Pmm2, Gpbp1l1,
Mtmr9, Trak2, Ggnbp1, Utp14b, Tmem240, Dync2i1, Rnaseh2c, Wnt3a, Aldh5a1, Cbfb, Stra6, Tmod4, Rchy1, Zfp850, Cgas, Acsm5, Guf1, Mapkbp1, Gm20537, Crip1, Azin1, Ddx51, Lrrc37a, Rundc3b, Surf4,
Smyd5, Tulp1, Gm5141, Dusp2, Ube3a, Mfsd6, Gm26965, Pmvk, Diaph1, Nefh, Fbxl20, Atic, B4galnt2, Miga1, Hoxd8, Vma22, Btbd2, Max, Plaa, Pir, Mamdc4, Mapk14, Cks1b, Ldlrad3, Inppl1,
Mocs2, Tmem67, Ccdc6, Anxa4, Ppp1r3c, Pdgfc, Zfp472, Cdk9, Suclg1, D630011A20Rik, Glb1l2, Fblim1, Tmem186, Eid2b, Gabra4, Dbn1, Ctbp1, Liat1, Ralgapa2, Dpp3, Errfi1, Paqr8, Gpx1, Kifc2, Tpt1,
Pecr, Pex12, Kirrel2, Rhbg, Pomk, Or52s19, Zfp109, Rbm44, Trim24, Calm3, Cblb, Wfdc15b, Gata5, Uchl4, Prph, Prom2, Fes, Trim46, Smg1, Pcnx1, Gtf2f2, Cbr2, Map1lc3b, Zbtb33, Ly6l,
Sfrp4, Mrpl1, Nup88, Cacnb2, Tspan8, Trib3, Ngb, Cdca8, Rhno1, Fam53b, Ugt3a1, Gbp4, Prss44, Mettl2, Bud23, Rab2a, Pola1, Bdkrb2, Snapc4, Cox5a, Gm42688, Axin1, Pak1ip1, A930033H14Rik, Tpst1,
Zfp697, Hectd4, Thsd7b, Myt1, Cpa1, Serpine2, Ikzf5, Tll1, Ugt1a9, Myo6, Akt3, Spns2, Pdia4, H2ac1, Spag4, Usp3, Cpt1b, Gnb1, Grin1, Phf20l1, Dctn4, Frat2, Prpf19, Glb1l3, Or6d12,
4930432M17Rik, Ezh2, Lhfpl2, Kdelr1, Slmap, Zfp1008, Eef1a2, Nags, Atp2a1, Drc11, Ly96, Zfp771, Ttyh3, Map3k6, Tex9, Srpk3, Elmod2, Ly6e, Lrrtm1, Cenpu, Mad2l1bp, Rac1, Gfer, Dph6, Psmd11,
Ppp2r3c, Bnip1, H2-T25, Ranbp6, Jpt2, Zcchc2, Nfe2l3, Usp32, Snai3, Hras, Col26a1, Ptcd1, Gucy2e, Stau2, Tex13c2, Plppr4, Dguok, Mark3, Rasl12, Kif12, Rps6ka1, Pam16, Apol8, Zfp821, Tm2d3,
Dpep2, Epb41l4a, Tfb2m, Vamp2, Tcf4, Mccc1, Ctsll3, Gata3, Ncoa2, Slc66a2, Cfap97d2, Wdtc1, Slc9c1, Gna12, Tmprss7, Gm10840, Myl7, Trnp1, Mcm10, Dock11, Ccnq, Ube3b, Pdlim3, Arhgef33, Col22a1,
Thap4, Sec13, Fzd10, Ddx56, Adgra3, Zfp46, Dis3, Stac2, Zswim4, Mtx1, Ap3s2, Mutyh, Gpatch11, Haus5, Brf2, Cebpa, Apob, Carm1, Map2k7, C1qtnf6, Pdk2, Slc15a3, Drg2, Cenpt, Cdkl4,
Vps33b, Pcp4, Rps12, Pfdn2, Elfn1, Atp5mk, Uhmk1, Sfxn1, Myb, Acot13, Ndufaf3, Anp32b, Rab4a, Lima1, Cavin1, Gm14393, Kcnma1, Ly9, Rhbdl2, Dus3l, Ercc4, Ell2, Mettl21c, Zdhhc17, Zfp512b,
Zfp120, Cyp4f16, Tcerg1l, Spag8, Dock5, B4galnt1, Csf2, Pgam1, Srsf12, Hmox2, Ifnlr1, Babam1, Ptrhd1, Csnk2a1, Gmpr2, Cep295, Ces2b, Asgr1, Zfp599, 2310061I04Rik, Alg8, Gon7, Hipk2, Itpripl1, St14,
Ten1, Bicdl1, Brme1, Pou3f4, Pappa2, Mical1, Traf3ip3, Lhfpl4, Dnaja2, Wfdc6b, Rcan3, Rbmx2, Exo5, Eef1akmt4, Cdc25a, Zfp518b, Atp2a2, Arl8a, Rhot1, 1700001J03Rik, Ppp1r1c, Adgrb3, Mael, Kcnh8, Stk31,
Zfp740, Klhl31, Eif3h, Sftpb, H2ac18, Nudcd3, Lrrc20, Cirbp, Smcr8, Edn3, Mier3, Stambpl1, Ifitm10, Btbd1, Zbtb10, Svopl, Tas1r1, Parp4, Oxsr1, Gnptab, Grap, Samm50, Timm9, Gdap1l1, Kcnk12,
Mrpl4, Creb3l1, Blzf1, Ccdc92b, Serpinh1, Ucp2, Fam240b, Emid1, Snx4, Samd14, Mrpl20, Znrd2, Alms1, Rragb, Tgfb2, Ttc4, Stk4, Dhfr, Lrrc8e, Emilin2, Trim13, Gm9817, Zfp663, Mturn, Slc25a23,
Gm3252, Adam21, Rpl10a, Adrb3, Ferd3l, Siglech, Csnk2b, Nt5dc2, Abcb7, Ndufa2, Ash2l, Dact2, Trmo, Psmb5, Dnd1, Nufip2, Pycard, Als2, Usp48, Ckap2, Itgal, Siglec5, Ticam1, Bpifa3, Dusp9,
Onecut1, Fignl2, Rasd1, Slc22a5, Gzmm, Ighv2-9, Braf, Mideas, Slc10a1, Pepd, Muc13, Cryaa, Stk32c, Tmem144, Clcn7, Msl2, Dst, Dpy19l3, Timm8a2, Ccdc30, Tlcd4, Ido2, Txndc9, Rsph9, Ces1a,
Cnpy3, Dph2, Nelfa, E2f3, Tppp3, 9130230L23Rik, Borcs8, Kap, Dact1, Slc18a3, Aldh2, Rala, Rcc1, Arhgap40, Wnt2, Gpr137b, Fasn, Muc3a, Kbtbd3, Ttc24, Ccdc178, Mitf, Gm5105, Sgms2, Gramd1b,
Tamalin, Pgm5, Tmem74, Shisa2, Cfd, Isy1, Ndufb8, Fundc1, Spout1, Itpripl2, Eif2ak3, Heca, Jmjd8, Ranbp17, Cfap57, Slc66a3, Zfp58, Mal, Snrpc, Gas2l2, Slc29a1, Ido1, Fam161b, Pgm1, Zbtb7a,
Hamp2, Ginm1, Qser1, Gpr141, P2rx7, Fgfr4, Casp7, Fam13b, Gm5447, Gpr3, Arhgef38, Btrc, Myom2, Rhoc, Klb, Myl12a, Tm7sf2, Wwox, Topaz1, Usp27x, Commd4, Epb41l4b, Slc1a1, Gm4791, Raet1e,
Cactin, Cblc, Rab5if, Krtap16-1, Sec61b, Ap2b1, Tmem60, Dyrk3, Rad51d, Vta1, Gns, Ranbp3l, Lmo2, Rad17, Flt4, Smim12, Syn3, Muc5ac, Cep120, Rgs6, Tbc1d2b, Slc25a51, Nisch, Fam168a, Prmt3,
Tmed10, Tfrc, Mog, Gtf2a1, Xrcc6, Lsm6, Shc3, Hibch, Scgb2b27, Tmc7, Tle5, Zfp598, Ankrd48, Srm, Nfkbil1, Ccdc90b, Spata32, Ppil1, Asprv1, Akap12, Dlat, Ca4, LTO1, Aph1b, Rnf17,
Ndufb9, Gm11034, Chchd1, Tmx4, Ankrd2, Bcl9, Selp, Dph1, Hyal1, Maff, Unc93b1, Prr35, Rgmb, Npy4r, Zfp64, Rnf187, Stmn4, Atp1b2, Flywch1, Otub2, Arhgap11a, Pabpc4l, Rnaseh2b, Zfp799, Dlx6,
Pabpc4, Cdon, Cplane2, Tmem41b, Ccar2, Hecw1, Tbc1d17, Nacad, Tmtc3, Mff, Dnttip1, Usp34, Mrpl47, Lrg1, Ift54, Msh2, Hspa1a, Amn1, Atmin, Tlr6, Sgpp1, Zfp236, Maml2, Myh10, Pign,
Amigo2, Psmd5, Sema5b, Cox7b, Spi1, Nkiras1, Bcl10, Numa1, Tspan7, Yap1, Ywhag, Ptbp1, Arhgef10, Cdk10, Aph1a, Gm14403, Mfng, Zfp532, Cdc42ep1, Slc25a25, Aimp1, Qsox2, Rpl41, Mrgprb2, Lrrc10,
Sec63, Lzts2, Ftdc1, Oaf, Zfp94, Atp2b2, Slc37a2, Eml2, Or10ah1-ps1, Lefty2, Atg10, Ptgr1, Creb3l3, Stox2, Nrn1, Htr5a, Adck1, Cyb561d2, Cplx3, Btc, Nxf1, Abhd14a, Lrpap1, Hnrnpl, Duoxa2,
Otx1, Dda1, Hexd, Msn, Vps35, Dph3, Pomt2, Bmi1, Zfhx2, Aifm2, Sprr4, Ttc23l, Mtx3, Myl3, Nmur2, Tle6, Acap3, Adprhl1, Gpr160, Guca2b, Or13p4, Slc13a4, Tub, Rsrc1, Ndst1,
Det1, Ndfip1, Tnpo3, Krtap4-8, Fth1, Tbc1d32, Ank1, Gata6, Ccdc83, Setd3, Rasgef1a, Usp12, Selenoo, Slc2a5, Srl, Thap7, Dlx4, Aldh1b1, Fam149b, Rab33b, 4930507D05Rik, Ybx2, Atxn7l1, 4930535I16Rik, Ncoa7,
Abhd3, Traj53, Gnb5, Gng2, Bbs2, Gdf6, Cmbl, Rasef, Adamts18, Emc9, Pcdhb16, Deup1, Azgp1, Palm3, Ndufa5, Cnbd2, Marchf5, Atp5if1, Proser1, Rrm2, Itga9, Hand2, Mri1, Steap3, Kiz,
Pde4dip, Tyw2, Clba1, Mymx, Atp6v1d, Ep300, Aldh1l1, Rln3, Rpl14, Tmem181a, Derl1, Gpr132, Trem3, Tmem101, Banf1, Cnst, Acaa2, Galk1, Wdr18, Pibf1, Pcdhgb5, Pabir2, Ppp1r21, Dpp7, Ecd,
Prlr, Cox7c, Vmn1r87, Cope, Rabif, Cnksr1, Tha1, Tmem107, Thbs3, BC049762, Usp22, Arhgap28, Zfp871, Hcar1, Otud4, Mro, Cdk2, Tapt1, Zfp85, Zcchc24, Tpst2, Dsc3, Foxi1, Mfge8, Oprd1,
Marchf7, 2900026A02Rik, Arhgef19, Mxra7, Sfxn4, Cyp4f13, Mon1b, Ppp3ca, Dock8, Rpl35, Smdt1, Ccdc12, AW146154, Gas2l1, Uqcc1, Rabl6, C130032M10Rik, Ap1g2, Itpkb, Gtf2a1l, Selenos, Rbmxl2, Entpd8, Trafd1, Hmgn5,
Fetub, Mapk1ip1, Zfc3h1, Dimt1, Mapkapk3, Cd320, Ankzf1, Trac, Senp2, Dcun1d5, Ppil3, Vps39, Mlx, Ghrl, Zfp454, Nwd2, Purb, Natd1, Sh2d7, Rps11, Zfp953, Rnf8, Arhgef26, Irf6, Tmem231,
Krtap12-20, Prelid3a, Hspa12b, Chst2, Magee2, Pycr3, Irak2, Ctcf, Necab1, Cdo1, Rps5, Ppp2r3d, Tmprss11g, Med13l, Henmt1, Myoc, Dennd2c, Phka1, Klhl28, Dhx35, Tmem217, Clec18a, Nr2f6, 3110082J24Rik, Trim30b,
Anks1, Bhlhb9, Ctrb1, Smpdl3b, Ccdc38, Zfp334, Zscan21, Kcnd3, Ube2d1, Eif4ebp2, Gm16181, Gm10447, Thrb, Acaa1a, Skida1, Tmem265, E2f7, Gsta4, Rdm1, Selenon, Rrm2b, Cep135, Rps6ka3, Lamp1, Lrrn1,
Tmub2, Habp4, Krt87, Or4c3d, Cmtm7, Synrg, Tgfb1i1, Tmx1, Ric8a, Plekhg5, Gm26596, Zfp467, Llgl2, Qrfprl, Siah1b, Polr3h, Mmel1, Srf, Psmb7, Pcdhb14, Dcaf6, Tgfbr3, Rnf112, Thbs1, Egflam,
Asap3, Glrb, Prmt2, Alx1, Cfap299, Slc6a12, Or11a4, Tnn, Ldaf1, Syvn1, Tesc, Arhgef6, Hibadh, Snx25, Dock6, Dll1, Heatr5a, Gypa, Ptbp2, Kcnj5, Bsn, Phactr2, Cnnm1, Mmp25, Ehd3,
Cenpl, Nkx3-1, Cul3, Spcs3, Ss18l2, Kcng2, Hexb, Gm17416, Tcf25, Traj25, Grk2, Rif1, Magt1, Otop3, Lmbrd1, Crb1, Tbrg1, Cwc27, Olfml3, Clstn2, Ccdc174, Fam193b, Ubox5, H2ac13, Casr,
Mrpl2, Cfap97, Tti1, Slc39a3, Gpn3, Rdh11, Lgr6, Gm11214, Lhx6, Prdx3, Kcnk18, Acad9, Iba57, Fam114a1, Pde12, Scn1b, Grid1, Ftcd, Fsip2l, Catsper2, Cpsf6, Tmem128, Pacsin3, Disp1, Zfyve21,
Parp8, Luzp2, Mcm2, Ormdl2, Msx2, Htra2, Zcchc8, Chrne, Gm10722, Bmp8b, Map3k4, Ddx25, Tacc1, Kdf1, Pcyt1a, Dnah11, Timp4, Lrrc39, Chtop, Elf1, Tmem18, Gm10800, Impa2, Gpr183, Trub2,
Dpagt1, Ebp, Fstl3, Spcs1, Sfxn3, Stap2, Cd72, Sphk2, Tmem150c, Lactb2, Pik3c2g, Syt17, Map4k4, Epha4, Myo1c, Ncoa6, Wdr55, Ammecr1l, Fam81a, Rest, Nol4l, Ccdc137, Xntrpc, Sgpp2, Mrfap1,
Ccne2, Kif9, Riok3, Mdfic2, Lonrf3, Abcc9, Arl11, Klf10, Egln1, Pla2g4f, Acot7, Rcbtb1, Tulp2, Mfsd12, Tnfrsf13c, Copa, Gch1, Elp5, Scn7a, Zfp93, Barhl2, Antkmt, Enpp2, Tnni3k, Smarcc2,
Slc9a8, Chst4, Dlg1, Eri1, Grhl3, Fermt2, Zfp61, Ebf4, Leprot, Trim11, Pla2g4b, Gemin6, Zfp1, Enkur, Capn1, Hoxd10, Smim8, Nr6a1, Erh, Nr2f2, Calb2, Piwil2, Ezhip, Sez6, Krt5,
Higd1c, Prss32, Kcng3, Tex261, Arhgap17, Bgn, Mecp2, H2-Aa, Ube2j2, Gm9837, Rab3d, Srsf4, Hoxa1, Angpt4, Atg2a, Tsacc, Pcyox1, Nrcam, Trmt11, Cd109, Hjurp, Gprin3, Sectm1a, 4931422A03Rik, Abcc6,
Aftph, Ccdc117, Rpl18a, Cfl1, Foxn3, Tmem273, Ggact, Cldn14, Ube2n, Grm2, Stkld1, Akain1, Avpr1a, Mgarp, Ckmt1, Tcea2, Cfap58, Cimip2c, Rpl37a, Gimap8, Ccl24, Or2w25, Pcsk2, Gm11983, Hint3,
Adh1, Gm9936, Iqsec2, Bet1, Gpr137, Tanc2, Aamp, Mtrf1l, Smim20, Nudt22, Tor2a, Rbm15b, Mex3c, Zfyve9, Senp7, Hoxc4, Morn1, Cyp2ab1, Higd1a, Ctu1, Fam228a, Cd59b, Cox8a, Adipor2, Zfp607b,
Fmo4, Arpc1a, Gm136, Slc1a7, Abcf3, Rpgrip1, Cep41, F8, Cdh6, Ggh, Zfp653, Opn3, Nup210, Gal3st4, Pde1c, Atad5, Upf1, Hoxa5, Saxo2, Zfp318, Surf6, Cox15, Cops7b, Nkapl, Api5,
Gdf11, Pcdh19, Ranbp3, Pdxp, Spon1, Chit1, Vwa3a, Atpaf2, Lrrc41, Ptprf, Hdac8, Apoa5, Map3k7, Krtcap2, Amotl2, Slc23a2, Zfp146, Scrn1, Pmp22, Mrm1, Alox12b, Pdlim4, Tnpo2, Cenpw, Ednra,
Tubb4b, Acp6, Fbxo41, Wapl, Crocc, Prr23a3, Fcho2, Cant1, Or4c127, Gyg1, Tmed2, R3hcc1l, Kif16b, Dusp3, Rbm25, Ltbp2, Tac1, Gdf5, Erp27, Apba1, Tbc1d23, Cabp2, Rad21l, Letm1, Tstd3,
Igsf9, Gdpd2, Ccdc28b, Eif1a, Fzr1, Vma12, Snx14, Kif3a, Cd300a, Sumo3, Tysnd1, Timm44, Slc25a22, Tsn, Ids, Or4c110, Abo, Adcy9, Nedd9, Adh5, Ca9, Ccnj, Wnk2, Dcakd, Cchcr1,
Tmem120a, Dmac2l, Ppil6, Csf3, Hrob, Pot1a, Trem2, Trp53bp1, Nsg1, Cdc6, Rsph10b, Acy1, Gal3st3, Chdh, Mrps31, Bap1, Herc2, Vwde, Ppm1a, Fbxw5, Tns1, Pdzrn4, Atad2, Tob1, Phc3,
Vps26c, Arap2, Elf5, Dusp12, Traf3, Scap, Tet2, Zfp174, Armh2, Tmc2, Abraxas2, Gga3, Pih1d1, Tmem253, Kcnmb2, Arhgef2, Crtc1, Fabp1, Tril, Fkbp5, Gstm7, Myo15b, Spx, Abl2, D930020B18Rik,
Nccrp1, Akna, Med22, Taf7l, Prpf40a, Cyhr1, Wdfy4, Anks3, Ptpn11, Arfgef2, Sub1, Ctsc, Sct, Terb1, Ca12, Ppp1cb, Lca5l, Zfp661, Tmem223, C1qtnf12, Ptchd1as, F2r, Sugt1, Lrch4, Vill,
Thrap3, Meis2, Grb7, Mrpl23, Dynlt2b, Pkdcc, Crh, Tk1, Eng, Unc5cl, Fcmr, Slfn3, Tnfaip2, Inf2, Camta2, Ctxn2, Sgo1, Rad51c, Dennd6b, Nop9, Mrpl55, Rabep2, Gm49486, Angptl7, Atp6v1e2,
Sypl2, Osbpl11, Ttc1, Il17b, Ddx19a, Rnf26rt, Fam107b, Psmb11, Amd1, Ddx54, Endog, Gorab, Cul4a, Gpsm1, Lgi1, Prkcg, Il13ra1, Polr1g, Stag2, Gpat4, Mdga1, Cep63, Evpl, Dot1l, Eva1b,
Kitl, Zfp335, Draxin, Pcbd1, Sapcd2, Sik2, Cidec, Dohh, Foxred2, Slc13a5, Nptxr, Cd200, Ankdd1b, Cd200r1, Krr1, Or4d1, Gsdmd, Hmgxb4, Ttc19, Enc1, Gpn1, Zfp623, Fam221b, Elmo1, Rnf186,
Ccm2l, Tnfsf13, Chn1, Gabrp, Rap1a, Lrriq1, Hcrtr1, Eci3, Caprin1, Ssh1, Ddt, Sdf2, Psma3, Hacl1, Tenm4, Cdc42bpb, Zdhhc24, Stip1, Patl1, Cldn6, Sat2, Or6z3, Lipg, Svil, Aqp11,
Nde1, Cited4, Epha2, Lrrc8d, Aebp1, Dnajc5, Zdhhc19, Abhd12, Cfap97d1, Ebf3, Atg5, Serf1, Cdca2, Fhod3, Tmem40, Hspa2, Lamtor3, Sema3g, Rnf146, Crybb3, Ggcx, Jak3, Fam171b, Inafm1, Fxyd2,
Pip4k2b, Gtpbp2, Atp2c2, Maneal, Gad2, Mcm7, Art4, Eif3j1, Axl, Dgcr8, Glp2r, Cenpo, Dyrk1b, Uqcr10, Dennd6a, Snrnp27, Lrrc51, Bnipl, Csnk1e, Slpi, Klf13, Noc2l, Gltp, Tmem220, Rell1,
Nudt18, Slitrk2, Cyp11a1, Cndp2, Plagl2, Ptprr, Gtsf1, Dmtn, Flna, Hs3st2, Hist1h2ap, Arhgef9, Zfp112, Mgat4f, Mvb12b, Oplah, B230217C12Rik, Prkci, Kat14, Dnai7, Bspry, Kmt2e, Sugp2, Stxbp4, Gm28044,
Vipr2, Niban2, Taok3, Edc3, Ptpn4, Tnxb, Sh3rf1, Slc38a12, Fat1, Obscn, Ntmt1, Ptx3, Mef2b, Unc5c, Cyp2w1, Plcz1, Snph, Mrpl28, Foxn1, Hspg2, Robo2, Dusp19, Pnpt1, Ddb1, Cuedc1,
Cnksr2, Tmc4, H2bc4, Slc22a16, Usp18, Mrpl53, Ankrd68, Gm11032, Lyve1, Meiob, Etfrf1, Prss48, Srrt, Fn3krp, Chrm2, Ap1ar, Dand5, Fam227b, Itgad, Gm3411, Tlk1, Oasl1, Sphk1, Nfam1, Ern1,
Glt1d1, H2-T23, Otub1, Ttll6, Snca, Zar1l, 4933414I15Rik, Wac, Armc9, Syce2, Wdr19, Abca5, Bsdc1, Frrs1l, Elavl4, Cdk16, Sumo1, Ppp1ca, Ybx3, Dpcd, Traf6, Batf3, Srp68, Fxr1, Fbrsl1,
B9d2, Trpm4, Tra2a, Dbnl, Optc, Rbm22, Apip, Letm2, Fam13c, N4bp3, Mbip, Poll, Spcs2, Nmnat2, Ptpn1, Ccdc9b, Ehhadh, Dnase1l3, Med18, Raly, Slc35e4, Zbtb41, Dhrs13, Depdc1b, Stmn1,
Zfp184, Fundc2, Zfp420, Ppig, Bet1l, Suox, Fhl2, Macrod1, Tlcd2, Gm17402, Nobox, Rnft2, Atp5mj, Dgki, Asic2, Cldn3, Cyp2u1, Mettl27, Pick1, Eeig1, Cxcl1, Med29, Bmp6, Ube2k, Zfp456,
Cacfd1, Pef1, Sike1, L3hypdh, Ankrd39, Cggbp1, Chrna3, Tmtc1, Vgf, Chrm3, Psmd1, Cd86, Drd1, Nars2, Soat1, Enpp1, Eif3d, Bdnf, Rbbp8nl, Sde2, Fam78b, Kbtbd13, Adat1, Trabd, Grhl1,
Dsg2, Fads3, Bag6, Myo1e, Mrpl57, Col25a1, Mzt1, Trappc8, Stc2, Dync1i2, Gm28230, Cfap52, Camsap3, Lclat1, Ca5a, Syt16, Scn5a, Miga2, Trib2, Gart, 1500011B03Rik, Wdr64, Tifab, Mab21l4, Bcas1,
Nipsnap3b, Nwd1, Ccnt2, Marveld1, Ftsj1, Prame62, Phactr3, Gjb2, Gm1110, Ramp1, Aktip, Thap12, Tmem230, Ece2, Ccdc60, Prob1, Spdye4c, Ubl3, Dlg5, Sccpdh, Crppa, Fcnb, Ccdc85a, Cdkl1, Capn7,
Radil, Lrrc56, Gpr20, Hs6st3, Pstpip2, Carinh, Tgm5, Lig4, Aprt, Rnpep, Apbb1ip, Tesk2, Foxr1, Sf3a3, Mrps17, Krt31, Shisa8, Mgst3, Cnot10, Tbx6, Matn1, Sprtn, Chrng, Cmtr2, Spin1,
Hemk1, Or3a4, Tjp2, 1700019A02Rik, Ubqln2, Osgin1, Ror1, Thsd4, Tmem275, Ism2, Or2t45, Zkscan17, Cimap1c, Bsnd, Lvrn, Iqcf3, Wscd2, Cdk4, Zcwpw1, Kcnd2, Tubg2, Ilkap, Enkd1, Trappc2b, Cimip3,
Smc4, Gabarapl2, Dmac2, Afg1l, Wee2, Zc3h12b, Xylt2, Tbx5, Nhlrc2, H1f4, Tmem132c, F2, Rtn2, Myog, Ccdc73, Aoc3, Gfy, Dph5, Psen1, Rspry1, Itpr3, Npy1r, Ier3ip1, Gpr101, Pcca,
Zfp957, Stard4, Napa, Srd5a3, Siglecl2, Zdhhc22, Git2, Mmp2, Gle1, Deptor, Psmd2, Aldh8a1, Erfe, Ndufs3, Hyou1, Crb3, Ddx18, Ddhd2, Ctbp2, Cd6, Ahi1, Arpc3, Lrrc23, Ccr9, Cmklr1,
Snrpd2, Hilpda, Slc12a5, Cbln2, Tmem35b, Apool, Pdx1, 9030624G23Rik, Bhlhe22, Tex52, Ccno, Fbxo17, Tdh, Bbs1, Vcp, B9d1, Tmem39a, Orc1, Lrrd1, Mau2, Pnma3, Rrp1b, Zfp512, Nbn, Wdr91,
Dnaaf5, Kndc1, Mtmr10, Helz2, Bmp2, Wdr7, Trarg1, Cecr2, Rsbn1l, Nrp2, Cldn11, Ripor1, Tmtc2, Mrpl24, Zbtb24, Lrrc43, Pin1, Entpd6, Jagn1, Tcte2, Vav1, Dynlt3, Ubr4, Pgghg, Zfp322a,
Trim52, Nipsnap1, Pfdn5, Kalrn, Cfap45, Csf3r, Map3k8, Card14, Neurod2, Dock1, Mrpl13, Nt5c3, Dnajc27, Pigw, Obi1, Cuta, Rnf128, Apoc3, Atosb, Tlr5, Cyp4f40, Ppfibp2, Kdm6a, Cab39l, Map10,
Ube2j1, Anks1b, Rcc2, Matn3, Ndufaf7, Ptprk, Dhcr24, Lasp1, Hoxb2, Etf1, Snx31, Cisd3, Garem2, Nyx, Glt28d2, Wdr13, Susd6, Gm27027, Abracl, Trav3-1, Col4a4, Sebox, Atp5pf, Ccni, Ptprz1,
Gin1, Nrf1, Nrxn2, Hacd1, Ilf3, Mtmr11, E030030I06Rik, Peli2, Ggps1, Veph1, Cog5, Tubb6, Ddr1, Tacc2, Hells, Celf4, H2-Q4, Srsf2, Rps2, Supt16, Dnaja4, Pfkfb1, Rlf, Vps26a, Tbpl1,
Plekhg2, Gdf9, Agfg1, Zfp442, Shfl, Kifap3, Suds3, Adprs, Eea1, Gm11149, Ube4a, Mgat5b, Dnm3, Comt, Kcnk2, Cntn2, Mbp, Igsf6, Tm9sf2, Far1, Cpq, Tnfrsf18, Ociad1, Gnl3l, Amt,
Pcdhga7, Yae1d1, Npm3, Nbeal2, Tnp2, Rprml, Gnl3, Gm8113, Hmmr, Akr1c14, Spata1, Fxr2, Tgfbr2, Fcgr3, Mrpl54, Ccdc68, Itgb6, Eno2, Amdhd2, Mettl23, Dcph1, Syne4, Gm10577, Klhl22, Dapk1,
Cpped1, Rock1, Tti2, Selenop, Samd9l, Ptch1, Nim1k, Mtss2, Eif4a1, Aldoa, Adgrg1, Tpbg, Eif4ebp1, Zmym1, Nacc1, Kcne3, Nkx6-1, Rbm14, Gsg1l, Kcnh4, Mfap3, Tmem184a, Gnpda2, Mpped2, U2af1l4,
Erlin2, Lonp1, Haus6, Glt8d2, St18, Tmem130, Fancc, Dnah7b, Wnt5a, Krit1, Rxfp1, Arf2, Rab1b, Sphkap, Mafg, Stk40, Serinc4, Vldlr, Atad3a, Scx, Hint2, Plk2, Plek2, Ogfod2, Nfkbid,
Dclre1b, Arhgap22, Ahsg, Snx32, Gm26938, Sec61a2, Fut2, Wdr93, Itln1, Alpk3, Pfdn6, Mettl28, Glra1, Prmt6, Kpnb1, Lmbr1l, Tsnax, Malt1, Heatr5b, Marcks, B4galt3, Zfp729a, Rapsn, Tbccd1, Nudc,
Rtl5, F2rl2, Grk5, Prss16, Zbtb18, Hes7, Casp6, Slc47a1, Dkk2, Syne1, Slc2a9, Gm10135, Khk, Ralb, Zfp622, Smarcal1, Foxe3, Emcn, Gjb3, Popdc3, Susd2, Slc25a32, Klf7, Atp11c, Fam53c,
Mov10l1, Sp6, Unc13d, Klhdc8a, Jph1, Spin4, Grm1, Mcub, Tpcn2, Tmed6, Vmn2r91, Usp14, Rars2, Treml4, Bms1, Psat1, Dscam, Rev3l, Sp9, Saxo6, Pcsk7, Zfp951, Bmp8a, Smarca5, Cfap36,
Hhipl1, Opa3, Kiaa1522, Bcas3, Rps4x, Blcap, Pfkm, Cdx1, Trim7, Sbpl, Scgb1c1, Mpv17l2, Rsrc2, Pak6, Oc90, Qtgal, Fbxl19, Mta3, Espn, Hes1, Cstdc1, Arx, Drc5, Casq1, Pon3,
Dcp2, Rad23a, Prkdc, Mlf2, Xpo4, Wdhd1, Tcirg1, Fam220a, G3bp2, Tgif1, Zfp982, Gm10941, Wdcp, Adsl, Zfp160, Il10ra, Zfp865, Pigc, Yju2, Ina, Spopl, Saxo1, Pih1d2, Ercc2, Mocs1,
Spa17, Zfp395, Nr5a2, Pkib, Fam171a1, Chad, Ssb, Szrd1, Aicda, Gsto2, Polr1f, Mrps33, Ilf2, 9230106D20Rik, Slc44a4, Tal2, Dnajc11, Dlgap5, Gpc4, Izumo4, Prss50, Lims1, Cacna1d, Cripto, Usp37,
Traj30, Spns1, Lao1, Mef2a, Prdm10, Prop1, Syt6, Senp1, Cd74, Tmem44, Bin1, Tmc3, Glb1, Zbtb45, Tmem87a, Sdhaf2, Gnpat, Fbxo8, Exoc1l, Ctsz, Oas1a, Isoc2b, Rnf111, Rab28, Hnrnpk,
Lhfpl6, Ctu2, Nup85, Pfn1, Cwc15, Lrrc8a, Gsk3a, Pcdh17, Trh, B3galt1, Myom1, Sec16b, Trmt1, Epm2a, Zfp536, Nfxl1, Gprasp2, Zfp2, Elf3, Zfp867, Gstk1, Rad51ap1, Aunip, Cdkn2d, Ncald,
Dlgap3, Fam107a, Sla, Selenok, Gabrr2, Rps6ka4, Ckb, Zbtb42, Nfasc, Acbd4, Hinfp, Cd3e, Prune2, Cops5, St6galnac2, Fancd2, Impact, Slk, Cplx1, Snrnp48, Mvk, Zcchc12, Gm7324, 4833439L19Rik, Galnt6,
Bcs1l, Trmt1l, Col6a3, Vps13c, Bzw2, Gm20422, Aar2, Shroom2, Higd2a, Spr, Snx7, Chmp1a, Lck, Tnk2, Cnn1, Phlpp2, Grm5, Ankrd10, Mboat1, Tsc22d2, Lrrc31, Park7, Cdk2ap2, Ltv1, Msantd1,
Cenpe, Ago2, Dnm1l, Bod1, Slc25a4, Prpf3, Pigs, Pten, Erln, Gcgr, Unc5a, Gpatch2l, Nfatc2, Gabpa, Poli, Mrpl48, Stpg1, Map3k3, Bckdhb, Nucleolin, Fgd5, Pgap6, Med27, A030005K14Rik, Pmepa1,
Imp4, Cntnap5b, Fabp12, Zfp229, Ctxnd1, Ankrd28, Catsperd, Tmem97, Brpf3, Atxn1, Slc25a44, Nap1l1, Gclm, Hmgxb3, Morn5, Lynx1, Manbal, Cry2, Spart, Wdr82, Dlgap4, Kcnk16, Fam3b, Zwint, Cnot8,
Hlx, Map4k2, 4933421I07Rik, Slc6a21, Spns3, Noct, Sorcs1, Zgpat, Hspb8, Rybp, Trip6, Pdzk1ip1, Ubb, Krt86, Mobp, Aplf, Loxl1, Zranb2, Pip4p2, Tln2, Gpr61, Fbn1, Slc4a11, Klhl41, Odf2l,
Cd8b1, Cnpy4, Lins1, Dtl, Trim59, Ints11, Epha1, Adgrl2, Hopx, Tsfm, Nfyb, A430033K04Rik, Fbxw9, Rasl10b, Fgf23, Piwil1, Tnnt2, Nsun5, Tppp, Iqsec1, Ribc1, Rnf43, Sh3kbp1, Cyfip2, Ccdc32,
Fmnl3, Slc19a1, Pex7, Zfp105, Pbx1, Galnt17, Tecpr2, Rhobtb3, Gnptg, Eln, Ppef2, H2bc7, Sntg2, Rasgrp2, Prss27, Prcp, Cdkn3, Brat1, Mdk, Rnf113a2, Mettl17, Zfp990, Pygb, Ska2, Tox4,
Gadd45g, H2-DMa, 4921504E06Rik, Cdc20b, Lypd4, Rps20, Rbm3, Kcne1, Tsc2, Prr16, Cacna1i, Ybey, Atp6v1a, Nfkbiz, Zmynd12, Fnta, Abi1, Sesn3, Iqgap1, Trpc4ap, Htr2b, Khdrbs2, Dhrs9, Kxd1, Sgk1,
Cnot4, Rnaset2a, Aqp5, Cort, Fiz1, Pabpc1l, Clcn3, B4galnt4, Stx4a, Isg15, Efna2, Btd, Prdm12, Dazap1, Thumpd2, Huwe1, Yipf6, Klrb1f, Phf7, Il27ra, Cert1, Ppard, Tarm1, Prxl2c, Adora2a,
Dnai1, Tbc1d8b, Yipf5, Prkar1b, Atp6v0b, Hyal2, Tars2, Wscd1, Lmf2, Nudt16l1, Kctd12, Man2b1, Il4i1, Kidins220, Ankrd13b, Cacng2, Sco1, Dusp15, Emx2, Pim3, Mmp9, Grb10, Zdhhc4, Zyg11b, Abcd3,
Efnb1, Pcdha2, Ccng1, Bnip3, Mrpl16, Pex1, Atp5mc1, Nr0b2, Acbd7, Dnaaf6, Cds1, Elavl3, Alox5, Pcnx4, Prrc2a, Nmnat1, Csmd1, Gatad1, Hmgb2, Tmem129, Fam110d, Rec114, Wdr24, Ccnk, Ei24,
H1f10, Pdgfa, Sfrp2, Snrnp35, Sergef, Men1, Cfap251, Anks4b, Agr2, Tbce, Arhgap4, Ppara, Irx4, Ccdc63, Tbc1d16, H2-Oa, Has3, Klhl23, Scgn, Mylip, Zfp235, Tmem184b, Gm9978, Spred3, Taf6l,
Nle1, Pde9a, Dmrt1, Fbp1, Slc39a14, Gmnn, Ccdc61, Prkce, Foxj3, Pex16, Endou, Celf1, Ap5m1, Myo5c, Pip5k1c, Kif21a, Cbr1, Helt, Wdr81, St7l, Fzd2, Hoatz, Chd4, Ctps2, Stam,
Or4f54, Ighv8-5, Acat2, Niban1, Fpgt, Sdc4, Wnt10b, Bcat1, Tram1, Xkr6, Cnot7, Nif3l1, Bcl2l10, Dtwd2, Gm9925, C2, Gpr63, Dazap2, Atp13a3, Chst1, Tbl1x, Nuak1, Rnf138rt1, Zkscan5, F11r,
Bbs7, Radx, Tpm4, Prss30, Rpl37, Ark2c, Hnrnpc, Pisd, Dhrs3, Iftap, Mapk1ip1l, Ppp2r2d, Itm2c, Scrn3, Tspan11, Coro7, Saxo4, Osbp2, Mrpl3, Acvr1c, Iqank1, Abcc8, Orc3, Aadat, Slc5a3,
Cdc14a, Clcn5, Trappc3l, Asphd1, Aqp6, Phf1, Tatdn1, Adam15, Zfyve16, Acyp1, Lmntd2, Cacna1c, Msi2, Traf1, Armcx3, Ttpal, Nes, Hmcn2, Akap13, Mios, Pla2g12a, Htatsf1, Prkg1, Rtbdn, Abhd4,
Rps27l, Pycr1, Gmeb1, Rbm7, Gm2897, Get4, Nrip3, Kcnk4, 2200002D01Rik, Zfp945, Klf2, Dnajb6, Gm3739, Uchl5, Rfc3, Renbp, Actn2, Vps41, Lilra5, Calr3, Chl1, Wdr26, Gip, Mxd4, Jup,
Ywhah, Acta2, Cd164l2, Nsrp1, Sarm1, Prkra, Stn1, Snx13, Chst15, Shbg, Iqck, Grxcr1, Ammecr1, Vcl, Csnk1d, Ccdc71, Tlnrd1, Pa2g4, Slc52a2, Trpc4, Prr3, Rbp7, Mrps6, Cd44, Xpo1,
Jsrp1, Ralbp1, Tsx, Ccdc77, Camkmt, Med31, Smco2, Dynlt5, Ypel5, Ccl22, Rnase9, Aspscr1, Ggn, Dus2, Qtrt2, Tmem171, Pla2g15, Tlk2, Kdm7a, Calhm2, Ccdc9, Osgepl1, Ndufb2, Ddx19b, Ik,
Ttc21a, Magea14, Gm10428, Lypla1, Alkbh3, H1f3, Itgbl1, Zfp981, Ntpcr, Ctdsp2, Tspan32, Akirin1, Safb, Abcc4, Nkd2, Lamp2, Spink6, Fasl, Nadk2, Mien1, BC051142, Brwd1, Ptgr2, Akap17b, Aqp7,
Krtap9-5, Cryba1, Hp, Mthfd1, Furin, Cd79a, Agbl4, Cfap65, Msi1, Emc4, Myh6, Champ1, Catsper3, Cyp4f15, Krtap4-16, Lsm12, Cops4, Fbxo44, Ly6g6e, Gcsam, Tbx20, Nat8l, Dsn1, 4933408J17Rik, Faah
